pelvic girdle cartilage condensation
Mus musculus, Alliance of Genome Resources curated wild-type expression

Identifier: EMAPA:35981
Parent terms: is a cartilage condensation; part of pelvic girdle skeleton
Child terms with annotated genes: ilium cartilage condensation (8)
Aspect: anatomical structure

Genes expressed here (1):
- Ccn1 (cellular communication network factor 1): (TS23, RNA in situ) PMID:1419914

Further genes annotated to more specific terms (8):
- Ccn2 (cellular communication network factor 2)
- Hmcn1 (hemicentin 1)
- Ihh (Indian hedgehog)
- Prdm1 (PR domain containing 1, with ZNF domain)
- Sox5 (SRY (sex determining region Y)-box 5)
- Sox6 (SRY (sex determining region Y)-box 6)
- Sox9 (SRY (sex determining region Y)-box 9)
- Zfp445 (zinc finger protein 445)
